Compound: NPPB
Species: Homo sapiens
Database: DSigDB
Evidence: PubChem bioassay activity

Targets (13):
- HSPA5 (heat shock protein family A (Hsp70) member 5): Potency 28.1838 uM
- CYP1A2 (cytochrome P450 family 1 subfamily A member 2)
- PLA2G7 (phospholipase A2 group VII)
- CYP2C9 (cytochrome P450 family 2 subfamily C member 9): Potency 0.5012 uM; Potency 7.9433 uM
- PAFAH1B2 (platelet activating factor acetylhydrolase 1b catalytic subunit 2)
- MAPT (microtubule associated protein tau): Potency 3.5481 uM; Potency 3.9811 uM; Potency 4.4668 uM; Potency 5.6234 uM
- SENP7 (SUMO specific peptidase 7)
- CHRM5 (cholinergic receptor muscarinic 5)
- CASP3 (caspase 3)
- KCNQ1 (potassium voltage-gated channel subfamily Q member 1)
- SENP6 (SUMO specific peptidase 6)
- SENP8 (SUMO peptidase family member, NEDD8 specific)
- CHRM1 (cholinergic receptor muscarinic 1)
